Organism: Mus musculus
Source: Mouse Genome Informatics, Mammalian Phenotype annotations of single-gene genotypes

Genes whose perturbation gives this phenotype (3):
- Dlx6 (distal-less homeobox 6): Dlx6<tm1Jlr>/Dlx6<tm1Jlr> PMID:18697905
- Trps1 (transcriptional repressor GATA binding 1): Trps1<tm1.1Shiv>/Trps1<tm1.1Shiv> PMID:31130868
- Zeb1 (zinc finger E-box binding homeobox 1): Zeb1<tm2Yhi>/Zeb1<tm2Yhi> PMID:9389660

Phenotype: mandibular condyloid process hypoplasia
decrease in the number of normal cells in normal arrangement in the mandibular condyloid process, typically resulting in decreased size
Identifier: MP:0030259
Synonyms: hypoplastic mandibular condylar process; hypoplastic mandibular condyloid process; mandibular condylar process hypoplasia
Parent terms: is a small mandibular condyloid process
